Organism: Homo sapiens
Source: HGNC gene groups

Members (4):
- ASCC1
- ASCC2
- ASCC3
- TRIP4 (thyroid hormone receptor interactor 4)

Gene group: Activating signal cointegrator 1 complex (ASCC)
Identifier: HGNC group 1916
